Organism: Homo sapiens
Source: miEAA, GO Annotations indirect mature

microRNAs (36):
- hsa-miR-506-3p
- hsa-miR-4793-5p
- hsa-miR-140-5p
- hsa-miR-206
- hsa-miR-495-3p
- hsa-miR-362-3p
- hsa-miR-519e-5p
- hsa-miR-6884-3p
- hsa-miR-4691-5p
- hsa-miR-524-5p
- hsa-miR-145-5p
- hsa-miR-6805-3p
- hsa-miR-6792-3p
- hsa-miR-3714
- hsa-miR-548o-3p
- hsa-miR-199a-5p
- hsa-miR-101-3p
- hsa-miR-5196-3p
- hsa-miR-3194-3p
- hsa-miR-329-3p
- hsa-miR-1-3p
- hsa-miR-101-5p
- hsa-miR-138-5p
- hsa-let-7b-5p
- hsa-miR-3910
- hsa-miR-1247-5p
- hsa-miR-136-5p
- hsa-miR-1323
- hsa-miR-8485
- hsa-miR-124-3p
- hsa-miR-592
- hsa-miR-105-5p
- hsa-miR-515-5p
- hsa-miR-338-5p
- hsa-miR-5691
- hsa-miR-335-5p

microRNA set: epithelial cell proliferation involved in prostatic bud elongation (GO:0060517)
